Organism: Homo sapiens
Source: Enrichr library ARCHS4 TFs Coexp
Set type: genes whose expression correlates most with the named gene across public RNA-seq samples
Resource: http://amp.pharm.mssm.edu/archs4

Genes (299):
AC004980.7, AC011753.6, AC064850.4, AC096649.1, AC139085.2, ADCY2, ADGRA1, ADGRD2, ADGRG1, ADRA1A, AGAP12P, AIRIM, ALG1L10P, AMER3, ANAPC13, ANKRA2, ANO8, AP2A2, ARK2C, ARL3, ASMTL, ATAT1, ATL1, ATP5MC2, ATP6V0E2,
BEX1, BEX2, BPHL, BRK1, BSCL2, BTBD17, BTF3P13, C17orf100, C18orf32, C1orf122, C22orf39, C6orf52, CACNB3, CACNG7, CARMIL3, CBX8, CCDC157, CCDC177, CCDC74A, CCDC74BP1, CDH10, CDKL4, CDKN1C, CELF4, CELSR3,
CEP41, CES5AP1, CETN2, CFAP91, CHD7, CHODL, CIBAR1, CNIH2, COPRS, COQ5, CPNE9, CRMP1, CTC-559E9.6, CTD-2114J12.1, CTD-2206N4.4, CTNNA2, CTXN1, CUEDC2, CUTA, DDAH2, DDX50P1, DENND6B, DISP2, DMRTA2, DNAH10OS,
DPYSL4, DPYSL5, DRC1, DTX3, DYNC1LI1, DYNLT2B, EID1, ELAVL3, ELAVL4, EOMES, EPB41L1, EXD3, EZH2, FAM177A1, FAM229B, FAM89B, FBLL1, FBXL2, FER1L6, FEZF1, FIMP1, FLJ42102, FXYD6, GABARAP, GABARAPL2,
GDAP1, GDAP1L1, GDF11, GET1, GNG3, GNG4, GNG8, GPAA1, GPC2, GPM6A, GSK3A, GSTA4, H3P12, H3P6, HEXIM2, HMGB1P26, HNRNPA1P40, HOGA1, HRH4, HSD11B1L, HSDL1, IFT22, IFT43, INA, INSM2,
ISLR2, KDM5A, KIF3A, KIF5C, KIFAP3, KLHDC8B, KLHL35, LHX2, LHX5, LLNLF-187D8.1, LRRC55, LRRIQ1, LRRN3, MACROH2A2, MAGED4, MAGED4B, MAGEH1, MAP1B, MAP3K9, MAP6, MARK4, MBOAT4, MED18, MED19, MLLT11,
MRPL41, MT1XP1, MVK, MYO5BP2, NACAD, NARF, NAV1, NBR2, NDN, NDUFA5, NDUFB8, NEFL, NEFM, NICN1, NICOL1, NIPSNAP1, NKAIN4, NOVA1, NPIPA3, NXF2B, OAZ2, PAFAH1B3, PCBP4, PCDHA6, PDE12,
PHB1P20, PHF21B, PNCK, POLR2I, POU3F3, PPP1R1A, PRMT8, PTP4A1, PXMP2, RAB36, RD3, REEP2, RFX3, RGPD1, RHBDL3, RHOQP2, RHOXF2B, RORB, RP11-1042B17.1, RP11-114G11.3, RP11-147I11.1, RP11-195C7.2, RP11-216N21.2, RP11-219I21.1, RP11-253E3.1,
RP11-283C24.2, RP11-290P14.2, RP11-309P22.1, RP11-321C24.4, RP11-366M4.17, RP11-3K24.2, RP11-438P9.1, RP11-447H19.1, RP11-44M6.3, RP11-468H14.1, RP11-544A12.5, RP11-570L14.1, RP11-677M14.5, RP11-849F2.10, RP11-90O23.1, RP3-393E18.1, RP3-403A15.1, RP4-799P18.5, RPL21P38, RPL39P40, RPL7P9, RPL8P2, RPL9P5, RPS16P9, RPS24P7,
RPS2P35, RPS6P16, SAMD5, SAT2, SBK1, SBSPON, SCLY, SCRT1, SEMA5B, SERF1B, SERP2, SGK3, SLC13A4, SLC22A17, SLC25A30, SNAPC3, SPHAR, SPINK9, SRP14, SSX7, ST18, STK16, STK3, STMN2, SVBP,
SVOP, SYCE1L, SYT15, TAC3, TBR1, TCAF1, TCEAL3, TCEAL7, TENM4, TIGD3, TMC7, TMEM163, TMEM169, TMEM196, TMEM236, TMEM35A, TMSB15A, TP53I3, TRAPPC2L, TRNAU1AP, TTC3, TTC3P1, TTC9B, TUBA1A, TUBB2B,
TUBB3, TUBB8P1, UBE2R2, UBL5, ULK4, UNCX, UQCRBP1, VHL, VPS37D, WASH7P, WDR54, WFIKKN1, WRAP53, YTHDF2P1, YWHAQ, ZFTA, ZNF300, ZNF43, ZNF454, ZNF682, ZNF713, ZNF77, ZNF90P1, ZSCAN18

Gene set: ZSCAN1 human tf ARCHS4 coexpression
